Organism: Sus scrofa
Source: Gene Ontology annotations
Aspect: biological process
Evidence codes: IEA electronic annotation

Genes annotated directly (1):
- SIX2 (SIX homeobox 2): involved in, IEA

Further genes annotated to more specific terms (26):
FGF1, FOXD1, GATA3, GDNF, GREM1, HES1, HES5, HS3ST3A1, HS3ST3B1, IRX1, IRX2, IRX3, KIF26B, LGR4, LHX1, OSR1, PAX2, PKD1, SALL1, SMO, SOX9, TCF21, TMEM59L, WNK4, WNT11,
WT1

GO term: nephron morphogenesis
The process in which the anatomical structures of the nephron are generated and organized. A nephron is the functional unit of the kidney.
Identifier: GO:0072028
Parent terms: is a anatomical structure morphogenesis; part of kidney morphogenesis; part of nephron development
Child terms with annotated genes: mesenchymal stem cell maintenance involved in nephron morphogenesis (1); comma-shaped body morphogenesis (3); S-shaped body morphogenesis (4); nephron epithelium morphogenesis (27); metanephric nephron morphogenesis (13)
